Organism: Homo sapiens
Source: Enrichr library GO Biological Process 2026
Set type: genes annotated to a Gene Ontology biological process
Resource: http://www.geneontology.org/

Genes (21):
C2CD5, HSPA5, PEX13, PEX14, PEX5, PEX5L, PEX6, RTN2, SEC61A1, SEC61A2, SEC61B, SEC61G, SEC62, SEC63, SRP14, SRP54, SSR1, SSR2, SSR3, SSR4, ZFAND2B

Gene list: Intracellular Protein Transmembrane Transport (GO:0065002)
